Organism: Homo sapiens
Source: Gene Ontology annotations
Aspect: biological process
Evidence codes: IEA electronic annotation

Genes annotated directly (3):
- BTK (Bruton tyrosine kinase): involved in, IEA
- TRAF3IP2 (TRAF3 interacting protein 2): involved in, IEA
- MPL (MPL proto-oncogene, thrombopoietin receptor): involved in, IEA

GO term: eosinophil homeostasis
The process of regulating the proliferation and elimination of eosinophils such that the total number of eosinophils within a whole or part of an organism is stable over time in the absence of an outside stimulus.
Identifier: GO:1990959
Synonyms: eosinocyte homeostasis; eosinophilic granulocyte homeostasis; eosinophilic leucocyte homeostasis; eosinophilic leukocyte homeostasis
Parent terms: is a leukocyte homeostasis; is a myeloid cell homeostasis
